abnormal protein movement within plasma membrane during vegetative growth
Schizosaccharomyces pombe, PomBase single-locus phenotype annotations

A cellular process phenotype observed in the vegetative growth phase of the life cycle in which the movement of one or more proteins within the plasma membrane is abnormal.

Identifier: FYPO:0005800
Parent terms: is a abnormal cellular process during vegetative growth
Child terms with annotated genes: decreased rate of protein movement within plasma membrane at cell tip (4); increased rate of protein movement within plasma membrane at cell tip (1); decreased rate of protein movement within plasma membrane at cell side (6)

Genes whose perturbation gives this phenotype (1):
- tea4 (tip elongation aberrant protein Tea4): tea4delta (deletion, microscopy) PMID:25837586

Further genes annotated to more specific terms (8):
shk1, scd1, scd2, end4, gef1, css1, cdc42, rdi1
